# nucleotidase activity

Organism: Rattus norvegicus
Source: Gene Ontology annotations
Aspect: molecular function
Evidence codes: IEA electronic annotation; ISO sequence orthology

Catalysis of the reaction: a nucleotide + H2O = a nucleoside + phosphate.

Genes annotated directly (1):
- Nt5c (5', 3'-nucleotidase, cytosolic): enables, IEA; ISO

Further genes annotated to more specific terms (13):
Acp3, Alpl, Bpnt1, Bpnt2, Enpp3, Hddc2, Nt5c1a, Nt5c1b, Nt5c2, Nt5c3a, Nt5c3b, Nt5e, Nt5m

Identifier: GO:0008252
Parent terms: is a phosphatase activity
Child terms with annotated genes: 5'-nucleotidase activity (12); 3'-nucleotidase activity (3); 3'(2'),5'-bisphosphate nucleotidase activity (2)
